Cancer-related genes
Homo sapiens, Human Protein Atlas

Genes (1672):
STIL, LTA, STAT6, ACKR3, LZTR1, CSN1S1, TGM7, TWIST1, ATG13, PIK3CB, BCL7A, CALCA, ADAMTS1, QKI, HUWE1, LTBR, ACP3, ZNF483, APOE, NEDD4L, GPC3, CBFA2T3, ABCC6, C7, KLK4,
RMI2, BCL11A, PLK1, ATP1A1, FGA, TBL1XR1, CDK4, CSF2, MMP3, VEGFD, TIMP3, UBE2N, PPFIBP1, CDC25A, NFKB1, MAGEA6, FLI1, USP8, ERBB2, TXNIP, TNFRSF10B, COL6A1, TXNRD1, PRSS1, FBXO11,
LASP1, E2F3, WFDC2, ITGB4, MYOCD, DUSP14, SLC2A1, COL1A2, BIRC6, CSF3R, NR4A2, BCL6, EGF, TGFB2, MYB, ITGB6, FCER2, DHX9, FOXL2, CD40LG, WT1, CCN2, FAT1, TRIO, SPINK1,
CXCL9, PRPF8, FADD, CCNB2, ACLY, EWSR1, MECP2, CSF1, NUMA1, CNKSR1, SERPINE1, KIF5B, DEFA3, XPC, SLC45A3, TSG101, MT1A, FSCN1, LAMB1, APOD, STX2, CDK12, KLK2, BHMT2, PRKCH,
CGA, TSHR, CHCHD7, RHEB, NRG2, NGFR, SOCS1, MAGEA3, ACVR1, CLEC3B, HPN, DDX10, EZR, CCL2, STAT4, LRIG3, MMP16, AMPH, YBX1, ARID1A, S100A8, PRKCE, ANAPC1, FGF19, MED17,
ODAM, NEO1, ORM1, FANCD2, ITGAV, RXRG, MKI67, NSD2, MSMB, ELL, E2F5, RARA, PHOX2B, CLU, COL18A1, JAK2, TCP11L2, PIK3R3, EIF4E, FGFR4, KRT18, SERPINB4, ATM, CYB5R3, CCR10,
TNFSF8, ITGA2B, TRIM7, COL5A3, CCL13, IDH2, DNM2, NUCB2, RHOB, NRP2, ANXA2, APOA1, BCL2, RUNX1T1, RPS15, HEY1, MUC1, TMPRSS3, AP2B1, RBL1, SELE, SGK1, CASP3, PIP5K1A, EFNB1,
FOSL1, CSF2RA, KAT2B, ING1, FUBP1, ASPSCR1, YWHAH, FOXO1, TNFRSF8, PDSS2, RNF213, IRF1, PIP4K2B, PPP1R15A, LHB, PAX5, KLK5, CEP43, CSNK2A2, ARNT, IL7, CCN4, KDM5C, BMI1, GCLM,
PAX8, ENPP2, TP53BP2, KIF2A, MAF, IPO7, HNF1A, COL4A3, FGF4, B2M, TRIP11, SOX17, BTG2, GDNF, NKX3-1, CTNND1, MALT1, ID3, MECOM, MET, LHX1, TK1, FASLG, FKBP5, SIRT4,
CD27, PDAP1, IFNB1, RARG, NOS2, APOL2, BAP1, PLP1, TFRC, MSLN, YWHAE, SETDB1, MYBL2, PF4, POT1, ARHGAP26, TRAF3, SPRR1B, ACSL3, KLF6, SH3GL1, CFH, BMPR1A, STMN1, MFGE8,
GOLGA5, UBA1, SPINT1, HSPD1, CUX1, PTPRB, SPOP, NEB, EBF1, NEDD8, AURKB, UBE2C, CHI3L1, CDKN2A, DUSP1, MT1G, TP53BP1, ITGA5, MAPK1, ATOH1, IGFBP3, TSC1, ZNF750, FAS, TPM1,
XIRP2, DICER1, PLAT, TNFRSF14, NCOR1, LEP, TDRD6, CKS2, LGI1, RPS2, DNAJB1, ZRANB3, SERPINB3, APOBEC3B, BCL3, FMO5, TGFBR3, SLC3A2, HP, CDX2, CASC3, DMD, TRIM25, CCR7, PPARG,
GH2, MAFB, PLAG1, BCL2L1, CFTR, ZFHX3, PRKDC, OLIG2, AHSG, TTLL9, EGFR, CCNE2, SH2B3, VTN, SPATA6, ITIH4, PRKCD, MIF, HOXD13, KLRK1, GJB5, CDC37, MAPK3, LTA4H, HLA-B,
TNFAIP2, PTH, CFLAR, VAMP3, STARD3, F13A1, ANGPT2, SPARC, SMARCA4, TPR, DAXX, GAS1, GOPC, PRDM16, CCL21, ERBB4, AJUBA, HGF, MITF, HSP90AA1, DDX6, USP6, IFNA1, NTF3, PIM3,
CEP76, SHBG, SMYD3, LUM, SMARCE1, VIL1, PTTG1, MED13, TOP1, RPS6KA3, TPX2, IKZF3, CIMIP2A, PDGFRB, MMP7, HGFAC, ASPH, CREB3L2, KDM5A, CD79A, CCNG1, CNTF, BNIP3L, AXIN1, PRF1,
CDC6, APOA2, TLX1, CFHR1, CTNNB1, PTEN, EZH1, CTAG1A, PTCH2, PZP, SDHB, CXCL13, STT3A, MED23, FOXJ1, SMC3, EEF1A1, SCGB1D2, APOC1, TSC2, GATA3, CCNB1, ASXL1, F3, GUSB,
CDC25C, FGB, DEK, IL18, KTN1, EIF4EBP1, LPP, GOT2, TRAF4, ZNF521, SRD5A1, ITGA4, PBRM1, PRL, TNFRSF10C, FANCA, NUP93, PDGFA, MCL1, ALK, TIE1, CXCR1, MYD88, FABP2, HOXC13,
PLEC, GLO1, EBAG9, CDC16, PCBP1, SLC1A3, XRCC5, SCGB2A2, MAD2L1, HK2, CUL2, SERPINF1, TIMP1, ASPM, IL1RN, RAD51D, NAT2, CDK1, NME1, PAGE4, RARB, MAP2K2, JAK1, IRF6, HSPH1,
BCL11B, MYCN, ZNF132, ELF3, ZNF844, BCR, JAK3, MXRA5, LYN, IL13RA2, SULT1E1, NSD1, FABP1, TNFRSF4, EPHA8, ANXA11, MBD2, SMC1A, CHD4, CCKBR, KRT13, LIG4, LRP1B, EFNB2, ZNF91,
ADAMTS8, CSF3, PROC, CHD8, FAP, EXT1, SLC26A3, NF2, TOP3A, FOS, JUND, PREX2, GMNN, XIAP, ADGRB1, NOTCH2, CTTN, FLT4, ALCAM, MDM4, BNIP3, PIK3CA, TFE3, CRADD, MCM2,
CSNK2B, TNF, PICALM, MORC4, ERCC6, FLG, SND1, CENPF, ABCC3, ARHGEF6, MMP1, PRKACA, HOOK3, SMAD2, RSPO2, KLK7, GNAQ, AGER, CAD, MAP3K13, EPHA4, COL4A4, RANBP3, PIGR, OSM,
NQO1, PTPRO, HERPUD1, WRN, RAB11FIP3, SOD2, RAD51B, EPCAM, MAP2K1, TNFRSF10A, IFNG, GPS2, H2AC6, XPA, PSIP1, INHBB, STAT3, CHFR, DDX3X, ABL2, SYNE1, EIF4G1, AHNAK2, RAD23B, PRRX1,
POSTN, KLK15, PRCC, MAGED1, SNX25, ID1, TCEA1, LRP6, IGF2, ELANE, ATF1, TLX3, NR0B1, DBI, MXI1, CSF1R, COL2A1, INTS12, IRS4, IL6, KITLG, GDF15, PDE4DIP, HSPA1L, PMEPA1,
SSX2, ID2, NSD3, SMAD4, SMAD3, CYP3A5, BCL9L, CNBD1, ERC1, NBN, COL4A2, XRCC2, IL15, CNN1, MCM3, MAP3K3, A2M, PPM1D, EEF2, PDGFRA, KLK14, KMT2C, MLLT10, SBDS, BTK,
TSPAN8, MMP14, RXRB, TOM1, ESR1, IL13, PTCH1, RNF43, PRDX2, PPARGC1A, HOXC11, CCL23, ARID1B, ABI1, HOXA5, CYP1A2, HK1, PCM1, PAPPA, BIRC2, CCL4, ERCC4, CD1D, PCNA, PARVB,
CCNE1, CCND2, SIX1, ERCC2, NPM1, SLC19A1, DDIT3, ABCB1, ARG2, MCM5, TTR, UBE2I, CASP1, PGF, ELF4, ELK3, KISS1, FRMD7, MSH2, JUN, XPO1, LEF1, OR51E2, SIN3A, PKM,
CNOT3, CIC, ENC1, NAV3, LIFR, CEACAM6, MAGEC2, CLIC1, POTEF, RAD54B, CRLF2, DIAPH3, MAGEB6, RBBP4, IL1R1, F2, CDC34, FGG, MAML2, SRC, TCF12, TJP2, CDK7, KIT, MAD2L2,
HSP90B1, TRIM27, CCL8, MSR1, GPI, CCNA2, NUDT1, SLC44A3, TIMM17A, IL24, PTPRT, ZNF471, GNAI1, LDHA, KLK3, ADAMTS18, GAS7, RBM6, UGT1A4, CLTCL1, SETD2, CXCL2, JUP, SSX1, BCL2A1,
GSTM1, UGT1A9, MAPK7, RSPO3, UGT1A1, TNFRSF17, CDK2, NFKBIE, BRMS1, DEFA1, RBM10, CLDN7, HSPE1, BTG1, RBL2, LTB, HDAC10, KRAS, DDR2, TRIM33, CCL7, OR4A16, GNPTAB, LIF, PLCG2,
CCL14, MSN, RAD23A, PARP1, KDM6A, MLLT6, MYOG, HSP90AB1, CKB, BIRC5, KRT15, ADORA2A, S1PR1, ACVR1B, GH1, TGFBR2, PLG, CD14, MAP2K4, IL1R2, CARS1, IL4R, RPA2, KLK11, IL17A,
EIF3E, CXCL5, SOX2, SP1, SSX4, NTHL1, TYMP, CARD11, GSTM3, NDRG1, CYP3A4, VCAM1, HSF1, ETV1, PDCD2L, MEN1, CDC73, CD24, CASP6, KLK6, EFNB3, DST, FGF9, LTF, RAP1GDS1,
ADM, GRIN2A, STEAP1, SELP, TNC, TMEM127, CTSH, NUMB, RUNX1, TCF7, RAD52, PSCA, TCL1A, U2AF1, SDHA, CD44, CD40, RPL27, ITGB5, POLQ, ACAP1, ERBB3, NAMPT, LGMN, WIF1,
CYP2E1, TRIM24, BARD1, KRT17, GNB1, SOS1, LAMC1, CACNA1D, MDM2, XBP1, EXT2, SERPINA3, KIF2C, IL16, CD46, FLCN, CASP7, LMNA, SST, ADAMTS14, BUB1B, ARID5B, MED1, HOXA9, PALB2,
ACVR2A, KAT6A, FEN1, DEFA1B, PER1, NGF, CD38, CEACAM5, MCM7, CXCR4, HDAC5, CRP, MAX, COL17A1, SRSF2, MLF1, EDN1, XRCC4, CD274, ADAMTS3, CBLC, BRIP1, TRIP4, CIB2, IKZF1,
SDHD, ANXA1, KRT19, FANCE, PMP22, CHEK2, INHBA, RHOA, GSN, KRT14, ARHGAP35, KMT2A, ILF3, RPS3, APEX1, NOTCH1, ERCC3, TPM2, NRG1, STK11, THRB, EML4, DNMT3A, SPP1, PTGS1,
EPHB3, FOXP1, GRB2, AKAP9, MPL, FH, LGALS3BP, CREBBP, CREB1, FKBP8, NCOA2, H4C9, HSPA4, EPHA1, GPHN, FES, RIT1, KALRN, GPX1, PPA2, NCOR2, CDC27, CSDE1, MVP, BMP2,
TFF2, RAB18, ATRX, MTOR, ANXA4, NRAS, HNRNPA2B1, PON1, NUP214, NUTM2B, IL2RG, ROS1, S100A4, ASXL2, PRDM1, CLDN4, SART1, TXNDC8, FCRL4, FHIT, CAMTA1, REL, THPO, FUS, FAF1,
CLSTN1, CCAR1, KLK10, CANX, PIK3R2, FBXO6, MATK, RPL5, ETV5, ADAMTS6, IL2RA, CTAG2, RHOH, F13B, EIF2S2, TNFSF4, TRRAP, NONO, PAFAH1B2, IL17B, FGF1, TFF3, ADRA1B, AKAP12, BAX,
TRIM23, EPOR, CCNG2, IBSP, FANCG, PLCG1, PNMT, KLF4, STAT5A, STRAP, PTPN11, MBD1, TNFRSF1B, H3C2, CCDC120, RPL22, GATA1, TOP2A, LEPR, FGF23, ALKBH6, FOXO4, PRDX4, BLM, ALB,
WNT2, MUTYH, APC, GNAS, DCN, CARM1, PTPRK, IL5, FOXO3, SALL4, INS, BIRC3, IL6ST, ETV4, IL12A, TAF1, XRCC6, ABCC5, FOLH1, PHLDA1, ABCC2, NUTM2D, TRAF1, NCOA1, SRD5A2,
ITGB3, PTGS2, CUL1, DHFR, TYMS, FANCF, IDO1, FTH1, EFNA2, THBS2, MPO, CCL5, MUC17, MDC1, FZD2, MLLT1, ACVR2B, HIF1A, P2RY8, NTRK1, CLIP1, TP63, OMA1, RPN1, PIM2,
SMARCB1, TP53, KLK9, ADAMTS9, GOT1, PTN, KRT8, HMGA1, SACS, CD59, LGALS4, POU5F1, MSH6, MBD4, CHD7, C3orf70, FGFR2, CCNA1, LATS2, BRAF, FGF2, DNAH12, LCN1, MMP8, ANGPT1,
HRAS, ZNF384, AOC3, TFDP1, DDX5, GJA1, NCOA3, SLC34A2, MLLT11, WHR1, ERCC5, ITGA6, EIF4A2, IL9, TET1, CD82, THBS4, CCL16, PPP6C, NIN, TFDP2, AHR, MRTFA, ZRSR2, CTAG1B,
CDKN1B, AR, PGC, MME, TFEB, NBPF10, COX17, ZNF620, TGM4, PRKCA, LALBA, TAF15, EPO, KDSR, CXCL1, EFNA1, C6, CDH1, PRKAR1A, MSI2, TNFRSF9, HIP1, COL4A5, TPM4, CKS1B,
ADAMTS4, MST1, IFNAR1, BAG1, CHEK1, ETV6, CCND3, POU2AF1, CDKN2C, DAD1, ADAMTS20, MAP3K4, POLE, IL1A, TIMP2, IL2, ENO1, CASP2, PIN1, DIAPH1, FBN2, PTPN13, ABCC1, IGF2R, DUSP4,
SERPINA1, FIP1L1, PDZD4, AZGP1, TRAF2, TNFRSF1A, GSK3A, ATP2B3, SERPINB2, MMP15, BRCA1, CBLB, FLT1, TAL2, CASP5, DDB2, NR4A3, MAGEC3, FAT4, DCTN1, CP, S100A2, IL6R, SRSF3, HMGA2,
BAD, MYH9, LGALS3, ICAM1, PECAM1, TNFRSF10D, TNFSF13, KEL, KMT2D, EI24, PBX1, CYP19A1, CEBPA, ALPP, LMO1, FTL, ALDOA, FABP4, MYO5A, PIK3CG, CDH11, OR52N1, CBL, RAB40A, MTCP1,
S100A6, AKT3, LRRK2, HOXA11, PPY, CXCL8, JKAMP, FSHB, AURKA, SFN, PHF20, PLAUR, KDR, CAST, CLTC, SMO, GPX2, TNFSF10, ACO1, NLRP3, ATR, LATS1, APPBP2, HSPA2, EZH2,
IL7R, IL1B, IL21R, PAX3, COL5A1, MRE11, XRCC1, ERCC1, BLMH, INPPL1, PIM1, RPS6KA1, TNK2, SDHAF2, PTK6, SS18, ANKRD12, C1QBP, PTPRC, TYRO3, VEGFA, TPD52, TRO, COL1A1, FSTL3,
PGR, KCNJ5, TAP1, RAD21, XRCC3, AKT2, AFF4, IFNAR2, DVL3, HDAC2, MAST2, FLT3, PDCD1LG2, HMGXB4, CTCF, ITGB7, TG, DYNLL1, SKP2, CD79B, UGT1A3, NBPF1, RBP4, MEF2A, STRN,
AFDN, NRP1, FEV, PRKCQ, TRAF7, NFE2L2, PLAU, CAPN6, FABP5, FST, CNBP, H3-3B, KLK8, NTRK3, EPHB2, CCL19, AXIN2, USH1C, TNFSF11, NRG3, RB1, GSTP1, POU2F2, NAGA, IFNA13,
CANT1, TPM3, AKR1B1, IRF4, EPHA2, MGA, TNFRSF12A, VEGFC, SETBP1, G6PD, MYCL, CCL18, PRKCB, CBFB, CRYAB, RAD51, CRTC1, DOCK2, CCNH, AK9, S100A9, GADD45G, DYRK2, CCNB1IP1, FGF18,
S100A7, NOTCH3, CA8, ARID2, CTSD, CUL4B, IL11, PRKCI, WEE1, ALDOB, BCL9, RASA1, SDC4, NKX2-1, ALPL, S100A1, SIRT2, CHGA, NAB2, KLK13, RAB25, RECQL4, RSBN1L, NFIB, TCF3,
MDK, PTK2, SS18L1, TBX3, RAF1, NT5C2, SMAD1, RMC1, SLPI, ZNF180, CIITA, FGF6, MAP3K1, HLA-G, MMP10, ATIC, STAT5B, ZBTB16, GRB7, DLC1, CTNNBL1, GTF2H1, TMF1, HLF, ERG,
BRD3, RABEP1, ADAMTS5, BCL2L2, AMER1, CUL5, NOS3, NFATC2, HLA-A, CD36, WWTR1, HPGD, GSR, AARS2, GATA2, TDRD10, MYH11, COL11A1, APAF1, OGG1, AFF1, CCND1, GAST, PHF6, EGR1,
AKT1, HOXD11, ALPK2, SPRY1, POLD1, BCLAF1, PIK3R1, MED12, NTF4, KEAP1, DNER, ITK, SEMA3B, NTRK2, MAGEB5, TGFB3, CAP2, MGMT, ARHGEF12, MAP4K3, FOXA2, NFKBIA, MAPK14, BCL10, FOXM1,
IL2RB, FOXA1, CALR, IRS2, SDC1, NCOA4, EPS15, ZFP36L1, BCORL1, FGF3, PATZ1, EFNA5, CYP2C19, RBM15, FGFR1, PPP2R1A, KMT2B, PAX7, CTSL, ADCY1, MAPKAPK2, CD70, TNFRSF11B, NTN4, VHL,
CCDC6, FCGR2B, VIP, HSPA8, NCAM1, TFF1, TUBA1A, EPHX1, H3-3A, TCF7L2, SET, TET2, SOD1, SEPTIN2, HMOX1, NTN1, SFPQ, ITGA2, CASP8, ADAM9, TAL1, EPHA7, CHP2, IDH1, ADAM10,
FOXQ1, CASP10, RXRA, BCOR, DNAJC2, SUFU, MN1, JTB, NAIP, MMP9, ANG, CXCL10, PDGFB, EPAS1, TPI1, KLF5, CAT, FBXW7, ANK3, CDK6, EIF4H, ZMYM2, CRTC3, DES, CXCR2,
MAPK8IP1, FANCC, TF, UBR5, KLHL8, SDHC, MYC, THRA, RANBP2, HIP1R, NME2, ITGAM, EP300, MMP13, ADNP, TXLNA, CST6, KIFC3, SPINT2, TAGLN, RHOC, RELA, SERPINA5, SFRP4, CD9,
BCL2L2-PABPN1, IL10, PABPC1, MAGEC1, CLDN3, SCGB1A1, PTHLH, SUZ12, RBMX, PSMD4, CSE1L, MMP2, S100B, CD74, PML, FGF8, LCK, YWHAB, AFP, FGFBP1, EPHA3, ITGA1, BDNF, CDH17, KAT6B,
GRB10, ATP7B, CDC20, ITGA3, ITPKB, ALDOC, ETNK1, HSPB1, CTSB, SPRR3, HOXA13, NOS1, TNFSF13B, ZNF300, RPL10, SERPINB13, DROSHA, CNTRL, PURA, TMPRSS2, GNA11, ZNF331, ABL1, AREG, TGFA,
FGF17, NUP98, RPGR, STAG2, FGF7, RET, SOX1, ZNF814, POMC, MDH1, LMO2, NF1, SSX2B, CSTB, WASF3, NUP210L, ST14, ARHGAP32, LYL1, ITGB8, TFAP2B, UGT1A10, SPARCL1, DAPK1, PSEN1,
EIF5A, VWF, RAC1, FGFR3, EIF3H, IL4, BMP4, SF3B1, ITGB1, ENG, DCC, MAGI1, CASP9, ELK4, GNA13, CYLD, LCTL, OTUD7A, MYOD1, AFF3, SLC4A5, THBS1, TSPO, TFG, CCL11,
VEGFB, BRCA2, E2F1, BLK, NUTM1, GPA33, LCP1, TUSC2, CAV1, KNL1, ANXA7, CDC25B, WNT1, SPEN, CDKN1A, RELB, ZFP36L2, LIMK1, TNFAIP3, SYK, CSNK1E, EPHB4, CASP4, CDH5, TEK,
SELL, CST3, CRABP1, WAS, ABCG2, METTL14, KRT4, IGF1R, NFKB2, BRD4, CDKN1C, MAPK8, CSTA, FN1, FZD1, GADD45A, SCGB2A1, CREB3L1, MLH1, MMP11, ILK, TERT, RPSA2, NR1H2, IKBKB,
MAGEA4, TBC1D12, MIA, APOC3, WDCP, CCL3, ESR2, IGFBP2, PMS2, DIS3, CD52, MAGED2, TENT5C, TGIF1, MTA1, SOX9, MMP12, FASN, MLLT3, PRDM13, NIBAN1, ENO2
